Organism: Rattus norvegicus
Source: miEAA, GO Annotations indirect mature

microRNAs (19):
rno-let-7d-5p rno-miR-1-3p rno-miR-106b-5p rno-miR-132-3p rno-miR-15b-5p rno-miR-16-5p rno-miR-200a-3p rno-miR-203a-3p rno-miR-206-3p rno-miR-212-3p rno-miR-221-3p rno-miR-222-3p rno-miR-24-3p rno-miR-29a-3p rno-miR-29c-3p rno-miR-320-3p rno-miR-34a-5p rno-miR-676 rno-miR-98-5p

microRNA set: extrinsic apoptotic signaling pathway in absence of ligand (GO:0097192)
